Organism: Homo sapiens
Source: Enrichr library Rummagene signatures
Set type: gene sets mined from supplementary tables of open-access papers
Resource: https://rummagene.com/

Labelled down (45):
- THTPA (thiamine triphosphatase)
- IL7R (interleukin 7 receptor)
- TSPAN33 (tetraspanin 33)
- BBS9 (Bardet-Biedl syndrome 9)
- GADD45G (growth arrest and DNA damage inducible gamma)
- TUBB2A (tubulin beta 2A class IIa)
- TNFRSF17 (TNF receptor superfamily member 17)
- SNTA1 (syntrophin alpha 1)
- DNAJB1 (DnaJ heat shock protein family (Hsp40) member B1)
- CMTM7 (CKLF like MARVEL transmembrane domain containing 7)
- RGL1 (ral guanine nucleotide dissociation stimulator like 1)
- ABHD6 (abhydrolase domain containing 6, acylglycerol lipase)
- PNMA2 (PNMA family member 2)
- WAS (WASP actin nucleation promoting factor)
- MSRB2 (methionine sulfoxide reductase B2)
- GALNT10 (polypeptide N-acetylgalactosaminyltransferase 10)
- VPS26B (VPS26 retromer complex component B)
- TMC7 (transmembrane channel like 7)
- H2BC13 (H2B clustered histone 13)
- SUGT1 (SGT1 assembly cochaperone of MIS12 kinetochore complex)
- SLC35A2 (solute carrier family 35 member A2)
- ANKS6 (ankyrin repeat and sterile alpha motif domain containing 6)
- NUP88 (nucleoporin 88)
- VEZF1 (vascular endothelial zinc finger 1)
- MOCS2 (molybdenum cofactor synthesis 2)
- STARD8 (StAR related lipid transfer domain containing 8)
- NRIP1 (nuclear receptor interacting protein 1)
- STAU2 (staufen double-stranded RNA binding protein 2)
- CCDC12 (coiled-coil domain containing 12)
- CLPTM1 (CLPTM1 regulator of GABA type A receptor forward trafficking)
- PECAM1 (platelet and endothelial cell adhesion molecule 1)
- DLGAP4 (DLG associated protein 4)
- NRARP (NOTCH regulated ankyrin repeat protein)
- USP38 (ubiquitin specific peptidase 38)
- CDKN2AIP (CDKN2A interacting protein)
- PPM1L (protein phosphatase, Mg2+/Mn2+ dependent 1L)
- SLC15A2 (solute carrier family 15 member 2)
- FBXO30 (F-box protein 30)
- ACADS (acyl-CoA dehydrogenase short chain)
- SYT12 (synaptotagmin 12)
- KCNRG (potassium channel regulator)
- NCK1 (NCK adaptor protein 1)
- SLC24A3 (solute carrier family 24 member 3)
- CCDC90B (coiled-coil domain containing 90B)
- CD276 (CD276 molecule)

Set: PMC7595134-NIHMS1544918-supplement-1.xlsx-T2 12- Genes Published datasets-Aging DOWN
Study: PMC7595134
